Gene set: Laryngomalacia
Species: Homo sapiens
Database: Enrichr library Rare Diseases AutoRIF ARCHS4 Predictions
Set type: genes associated with a disease
Resource: https://amp.pharm.mssm.edu/geneshot/

Genes (200):
KHSRP, FBXL19, UBR4, IPO7, MTOR, MLEC, TNPO1, UBQLN1, SF3B3, ATP2A2, POLE, SEC16A, PABPC4, KDM1A, STRN, NUP98, GCN1, KIFC1, PTPRK, USP5, AHCTF1, SEC61A1, SLC4A2, ICE1, WNK1,
U2AF2, RANGAP1, CKAP5, UBR5, AFF4, TCF20, SMARCD1, CTNNB1, OSBP, RALGAPB, EIF3A, CARM1, NPLOC4, PTBP1, HTT, GANAB, DAG1, NUP153, POLR1A, UBE3C, INCENP, NFE2L1, HNRNPL, HNRNPUL1, KPNB1,
MCM3AP, NSD1, ILF3, TEAD1, ASCC3, HERC2, HIRA, ICMT, SERBP1, DHX9, RCC2, TASOR2, EEF2, CNOT12, UBP1, HUWE1, NAA50, SRCAP, G3BP1, IPO5, PSMD3, DIDO1, HNRNPU, GATAD2A, HDLBP,
SETD7, NDST1, AMOTL1, CANX, SCRIB, PRPF8, RANBP2, YBX1, ACIN1, BAZ1B, SSRP1, WWC2, TM9SF3, CAPRIN1, RAD23B, SPTAN1, BLTP2, KDM5C, RNF169, MKI67, CHD4, EP400, GTF2I, MED13, HEATR1,
DDB1, XPOT, PTPN11, LRPPRC, KDM3B, HYOU1, EIF4G1, TJP1, FUBP3, NUP205, TICRR, NCAPG2, EIF4B, SPTBN1, USP24, UGGT1, ETF1, PRKDC, MDN1, ANKRD52, URB1, NSD2, LARP1, ZC3H7B, YES1,
HDGF, HCFC1, DOCK1, LMNB2, HSPA9, PRRC2B, CALR, GTF3C1, MCM4, UBFD1, SMG5, KIF1C, CLTC, ZFYVE9, CSDE1, NCKAP1, PRPF19, INTS1, SND1, CTNNA1, MAP4, TAOK2, SNRNP200, HECTD1, NOP9,
LRRC59, TRIM28, CAD, PKP4, AP2B1, ABL1, XPO1, ANAPC1, AFG3L2, ANKRD17, CLUH, DDX42, TRIO, SENP3, AHCY, ZFP91, EIF3B, JPT2, ARHGAP35, ACLY, PANK3, CTNND1, PIP5K1A, UPF1, NCAPD2,
NOMO1, NACC1, FAM168B, VARS1, SUPT6H, LMNB1, ACACA, MPRIP, TRIP12, ADIPOR2, HMGXB3, ARHGEF12, TRRAP, ZNF664, CDC42BPB, SFPQ, DYNC1H1, EPHB4, LAMC1, AP3D1, ECPAS, MFN2, PRRC2A, CNOT1, NONO
